# Viral_Cairo08_227genes

Organism: Homo sapiens
Source: GeneSigDB
Tissue: Viral
Study organism: Human
Platform: affy_U133A
Source paper: PMID 19061838, TableS141

Table S14. GSEA: Rank-Ordered List of Chromosome 2p Genes in C1 versus C2 Rank = position of genes in the ranked list of array genes. RMS = ranked metric score  it is used to position the gene in the ranked list. RES = running enrichment score; it measures the enrichment score at this point in the ranked list of genes. CE= core enrichment. The subset of genes with a Yes value contributes predominantly to the enrichment result.

Genes (202):
XPO1, GTF3C2, ITSN2, POMC, LPIN1, LAPTM4A, COX7A2L, FKBP1B, CENPA, ANTXR1, FNDC4, RDH14, SNX17, SLC8A1, ID2, MDH1, PREB, FOSL2, VRK2, RHOQ, REG1A, MSH2, RNF103, TRAPPC12, CEBPZ,
DNMT3A, RBKS, TLX2, DHX57, FABP1, PRKCE, MPHOSPH10, SLC4A5, NAT8, MEIS1, PPP1CB, RAB1A, EMX1, RRM2, SMYD5, DTNB, ADD2, YWHAQ, NAGK, ADAM17, MRPL33, PCYOX1, THADA, MRPL19, KIF3C,
AUP1, USP34, FANCL, RPS27A, SPTBN1, EIPR1, GREB1, MATN3, SPRED2, ACTR2, KCNS3, HAAO, PEX13, MAP4K3, HADHB, SLC3A1, HADHA, ACP1, GNLY, SLC1A4, KCMF1, SNRPG, CALM2, ACYP2, GCKR,
PSME4, CTNNA2, CCT4, ALK, PELI1, KCNK12, EIF2B4, TGFA, COLEC11, KIDINS220, GFPT1, SUCLG1, SLC30A3, RPS7, ROCK2, EML4, DYSF, MYCN, EFEMP1, RHOB, AAK1, BMP10, CGREF1, TP53I3, VSNL1,
FBXO11, MYCNOS, SRD5A2, ABCG5, B3GNT1, DCTN1, RNASEH1, FEZ2, QPCT, TMSB10, KCNK3, PPP3R1, RTN4, USP39, PUM2, AHSA2P, SIX3, DDX1, MAPRE3, MPV17, RASGRP3, PPM1B, CAPG, RDH8, SDC1,
XDH, REL, CD8A, APOB, C1D, PCBP1, LTBP1, EHD3, GGCX, TEX261, ODC1, TGOLN2, GPR75, EMILIN1, SERTAD2, CYP26B1, NTSR2, SFTPB, CDC42EP3, MCFD2, BCL11A, TRIB2, PLEK, STRN, VAMP8,
UGP2, CYP1B1, SOS1, PIGF, ZFP36L2, ADCY3, HPCAL1, IMMT, TCF7L1, DGUOK, STAMBP, EGR4, UCN, SLC5A6, MAT2A, GALNT14, EPAS1, VAMP5, TACR1, OAZ1, TIA1, SIX2, DOK1, MSH6, HK2,
PPM1G, SEMA4F, KCNF1, CCT7, CRIM1, DUSP11, ITGB1BP1, E2F6, ASXL2, REG1B, CHMP3, GEMIN6, KHK, BABAM2, MTIF2, MTHFD2, ANXA4, ALMS1, NCOA1, CAD, ACTG2, SOCS5, LRPPRC, ALLC, SPR,
ARHGAP25, SLC4A1AP
